# melanoma; skin neoplasms

Organism: Homo sapiens
Source: Harmonizome dataset GAD Gene-Disease Associations
Set type: disease
Association: gene-disease associations curated from genetic association studies
Measurement: genetic association by data aggregation from genome-wide association and other genetic association studies

disease cluster belonging to disease group cancer (Genetic Association Database)

Genes (64):
AP3B1, APEX1, ATRN, BMP4, BRAF, BRCA2, CASP10, CASP8, CCR5, CDK4, CDKN2A, CDKN2B, CHEK2, EDNRB, EGF, ERCC2, ERCC4, ERCC5, FAS, FASLG, GPR143, GSTM1, GSTP1, GSTT1, HERC2,
HLA-A, HLA-B, HLA-C, HLA-DQB1, HLA-DRB1, HPS1, ICAM1, IGF2, IL10, IL4, IL4R, IL6, IL6R, KIT, KLC1, LTA, MC1R, MDM2, MGRN1, MITF, MLANA, MYH7B, MYO5A, MYO7A, NRAS,
OCA2, PAX3, PIGU, PPP1R13B, SOX10, TNF, TP53, TYR, VDR, VPS13B, XPC, XRCC1, XRCC3, ZFYVE21
